Organism: Homo sapiens
Source: Harmonizome dataset GO Biological Process Annotations 2015
Set type: biological process

Genes (156):
CUX1, GPRASP3, EPHA3, METRN, RHOA, ISLR2, OBSL1, FBXW8, NGF, MAP1B, IST1, ABL2, NDEL1, SCN1B, SCARF1, CNTN1, NTRK3, SEMA5A, SEMA4D, PACSIN1, GOLGA4, PTK2B, GSK3B, ILK, LPAR1,
CAMK1, CDKL3, BMP7, CRP, NRP1, GPRC5B, NTRK2, SKIL, STK25, WNT3, PTPRD, PAFAH1B1, DVL1, RAP1A, CAMK2B, LRP8, PRKCI, CAPRIN1, TIAM1, PLXNB1, NEURL1, CDC50A, ACSL6, MAPT, SERPINF1,
AVIL, CUX2, ANKRD1, NGFR, TENM3, MOB2, SRF, NTN1, DSCAM, FYN, SEMA7A, NDRG4, PAK3, ATF1, BMP5, NEGR1, CBFA2T2, ACTR3, SHANK1, SEZ6, ITGA3, ENC1, RELN, VLDLR, ANAPC2,
MACF1, PTK7, ROBO2, TRPV2, ARHGDIA, SHOX2, RAPGEF2, ITPKA, PLXNB2, CAPRIN2, ARHGAP35, MARK2, SETX, NPTN, CDH4, NLGN1, RET, HGF, RAPGEF1, SS18L1, PSEN1, DIXDC1, RND2, LTK, FIG4,
IL2, KIDINS220, NEFL, DPYSL3, WNT5A, STMN2, FEZ1, UBE2V2, SPHK1, PTK6, AMIGO1, PLK5, TRIM67, ROBO1, CXCL12, TNFRSF12A, NUMBL, DCC, ADCYAP1, SHANK3, KATNB1, FES, SLIT2, RAB11A, EPHA4,
DAB2IP, SMAD1, LPAR3, IL1RAPL1, FGFR1, APOE, NDNF, VEGFA, STK11, NTRK1, ITGB1, COBL, TWF2, CDKL5, CUL7, LYN, BMPR2, WNT3A, MEGF8, CNR1, CAMK1D, SNX3, ARSB, MAGI2, LIMK1,
ATP8A2, PRKD1, PALM, FN1, CPEB3, FKBP1B

Set: positive regulation of neuron projection development
Any process that increases the rate, frequency or extent of neuron projection development. Neuron projection development is the process whose specific outcome is the progression of a neuron projection over time, from its formation to the mature structure. A neuron projection is any process extending from a neural cell, such as axons or dendrites (collectively called neurites). (Gene Ontology, GO_0010976)
Link: http://amigo.geneontology.org/amigo/term/GO:0010976
